Gene set: Phorbol 12,13-dibutyrate CTD 00007051
Species: Homo sapiens
Database: Enrichr library DSigDB
Set type: genes related to a drug: targets, kinase assay hits, perturbation signatures and literature links
Resource: http://tanlab.ucdenver.edu/DSigDB/DSigDBv1.0/

Genes (17):
ADAM10 ADAM9 APP ATAD5 BACE1 CDKN1A IL12A IL12B IL23A MAPK1 MAPK3 PRKCA PRKCD PRKCE PSEN1 RASGRP3 SLC22A9
